# error-free translesion synthesis

Organism: Gallus gallus
Source: Gene Ontology annotations
Aspect: biological process
Evidence codes: IBA biological aspect of ancestor; IEA electronic annotation

The conversion of DNA-damage induced single-stranded gaps into large molecular weight DNA after replication by using a specialized DNA polymerase or replication complex to insert a defined nucleotide across the lesion. This process does not remove the replication-blocking lesions but does not causes an increase in the endogenous mutation level. For S. cerevisiae, RAD30 encodes DNA polymerase eta, which incorporates two adenines. When incorporated across a thymine-thymine dimer, it does not increase the endogenous mutation level.

Genes annotated directly (2):
- POLD1 (DNA polymerase delta 1, catalytic subunit): involved in, IEA
- REV1 (REV1, DNA directed polymerase): involved in, IBA

Identifier: GO:0070987
Parent terms: is a translesion synthesis
